# catalase activity

Organism: Homo sapiens
Source: Gene Ontology annotations
Aspect: molecular function
Evidence codes: IBA biological aspect of ancestor; IDA direct assay; IEA electronic annotation

Catalysis of the reaction: 2 H2O2 = O2 + 2 H2O.

Genes annotated directly (3):
- CAT (catalase): enables, IDA PMID:16644728; IDA PMID:18312938; IDA PMID:18379038; IDA PMID:7882369; 2 more
- CYGB (cytoglobin): enables, IEA
- GPX7 (glutathione peroxidase 7): enables, IDA PMID:22157330

Complexes and other annotated entities (1):
- Catalase complex: enables, IDA PMID:18379038

Identifier: GO:0004096
Synonyms: catalase reaction
Parent terms: is a peroxidase activity
